# ZNF423 (zinc finger protein 423)

Organism: Homo sapiens
Source: TransmiR v3, ChIP-seq

Level 1: binding at a predicted promoter (22):
- hsa-mir-12136
- hsa-mir-1302-10
- hsa-mir-1302-3
- hsa-mir-1303
- hsa-mir-26b
- hsa-mir-3680-2
- hsa-mir-378a
- hsa-mir-3917
- hsa-mir-3927
- hsa-mir-559
- hsa-mir-5690
- hsa-mir-5692c-2
- hsa-mir-5787
- hsa-mir-626
- hsa-mir-640
- hsa-mir-6719
- hsa-mir-6775
- hsa-mir-6859-2
- hsa-mir-6889
- hsa-mir-7-3
- hsa-mir-7152
- hsa-mir-8089

Level 2: binding at a promoter supported by high-throughput data (20):
- hsa-mir-5094
- hsa-mir-218-2
- hsa-mir-210
- hsa-mir-3135a
- hsa-mir-6865
- hsa-mir-6866
- hsa-mir-4677
- hsa-mir-1908
- hsa-mir-6859-3
- hsa-mir-4308
- hsa-mir-585
- hsa-mir-5009
- hsa-mir-6864
- hsa-mir-1302-11
- hsa-mir-609
- hsa-mir-182
- hsa-mir-96
- hsa-mir-183
- hsa-mir-1238
- hsa-mir-4304
